Megakaryocyte progenitor cell, Pluripotent stem cell
Mus musculus, CellMarker 2.0

Cell Ontology: CL:0000553
Papers: Single-cell RNA-seq reveals a concomitant delay in differentiation and cell cycle of aged hematopoietic stem cells. BMC biology 2021 (PMID 33526011)
Tissue: Pluripotent stem cell
Condition: normal

Marker genes (1):
- Gata1 (GATA binding protein 1): experiment (PMID 33526011)
